microRNA set: WAC-AS1
Species: Homo sapiens
Database: miEAA, NPInter precursor

microRNAs (7):
- hsa-mir-107
- hsa-mir-150
- hsa-mir-6807
- hsa-mir-6766
- hsa-mir-24-1
- hsa-mir-216b
- hsa-mir-6838
